Organism: Mus musculus
Source: Gene Ontology annotations
Aspect: biological process
Evidence codes: IEA electronic annotation; ISO sequence orthology

Genes annotated directly (3):
- Hdc (histidine decarboxylase): involved in, ISO
- Hnmt: involved in, ISO; IEA
- Trh (thyrotropin releasing hormone): involved in, ISO; IEA

Further genes annotated to more specific terms (1):
- Prg3 (proteoglycan 3)

GO term: histamine metabolic process
The chemical reactions and pathways involving histamine, a physiologically active amine, found in plant and animal tissue and released from mast cells as part of an allergic reaction in humans.
Identifier: GO:0001692
Synonyms: histamine metabolism
Parent terms: is a biogenic amine metabolic process; is a imidazole-containing compound metabolic process
Child terms with annotated genes: histamine biosynthetic process (2); histamine catabolic process (1)
